Organism: Escherichia coli K-12
Source: Gene Ontology annotations
Aspect: molecular function
Evidence codes: IBA biological aspect of ancestor; IDA direct assay; IEA electronic annotation; IMP mutant phenotype

Genes annotated directly (1):
- asnB (asparagine synthetase B): enables, IMP PMID:6102982; IDA PMID:7907328; IEA; IBA

GO term: asparagine synthase (glutamine-hydrolyzing) activity
Catalysis of the reaction: ATP + L-aspartate + L-glutamine = AMP + diphosphate + L-asparagine + L-glutamate.
Identifier: GO:0004066
Parent terms: is a carbon-nitrogen ligase activity, with glutamine as amido-N-donor
